# positive regulation of leukocyte adhesion to vascular endothelial cell

Organism: Bos taurus
Source: Gene Ontology annotations
Aspect: biological process
Evidence codes: IEA electronic annotation; ISS sequence or structural similarity

Any process that activates or increases the frequency, rate or extent of leukocyte adhesion to vascular endothelial cell.

Genes annotated directly (2):
- ITGB2 (integrin subunit beta 2): involved in, ISS
- FUT7 (fucosyltransferase 7): involved in, ISS

Genes annotated directly: involved in, IEA (6):
- ETS1 (ETS proto-oncogene 1, transcription factor)
- IRAK1 (interleukin 1 receptor associated kinase 1)
- NFAT5 (nuclear factor of activated T cells 5)
- RELA (RELA proto-oncogene, NF-kB subunit)
- RHOA (ras homolog family member A)
- TRAF6 (TNF receptor associated factor 6)

Further genes annotated to more specific terms (9):
- ALOX5 (arachidonate 5-lipoxygenase)
- ST3GAL4 (ST3 beta-galactoside alpha-2,3-sialyltransferase 4)
- GCNT1 (glucosaminyl (N-acetyl) transferase 1)
- SELE (selectin E)
- EFNB2 (ephrin B2)
- SELP (selectin P)
- EPHA4 (EPH receptor A4)
- FUT4 (fucosyltransferase 4)
- CHST2 (carbohydrate sulfotransferase 2)

Identifier: GO:1904996
Synonyms: up regulation of leukocyte adhesion to vascular endothelial cell; up-regulation of leukocyte adhesion to vascular endothelial cell; upregulation of leukocyte adhesion to vascular endothelial cell
Parent terms: is a positive regulation of leukocyte cell-cell adhesion; is a regulation of leukocyte adhesion to vascular endothelial cell
Regulates: positively regulates leukocyte adhesion to vascular endothelial cell
Child terms with annotated genes: positive regulation of leukocyte tethering or rolling (7); positive regulation of leukocyte adhesion to arterial endothelial cell (3)
